NONHOMOLOGOUS END JOINING REPAIR COMPLEX
Homo sapiens, Enrichr library CM4AI U2OS Protein Localization Assemblies

Set type: subunits of a protein complex or assembly
Resource: https://cm4ai.org/

Genes (11):
- APLF (aprataxin and PNKP like factor)
- APTX (aprataxin)
- CHD1L (chromodomain helicase DNA binding protein 1 like)
- LIG4 (DNA ligase 4)
- LRIG3 (leucine rich repeats and immunoglobulin like domains 3)
- PNKP (polynucleotide kinase 3'-phosphatase)
- POLR1B (RNA polymerase I subunit B)
- XRCC1 (X-ray repair cross complementing 1)
- XRCC4 (X-ray repair cross complementing 4)
- XRCC5 (X-ray repair cross complementing 5)
- XRCC6 (X-ray repair cross complementing 6)
